Compounds and their targets, Probes & Drugs
Organism: Homo sapiens

Resolvin D3: FPR2 (agonist)
aspirin triggered lipoxin A4: FPR2 (agonist)
ATLa2: FPR2 (agonist)
V3 peptide: FPR2 (agonist)
F peptide: FPR2 (agonist)
N36: FPR2 (agonist)
MHC binding peptide: FPR2 (agonist; biochemical pActivity 10.0)
aspirin-triggered resolvin D1: FPR2 (agonist; biochemical pActivity 11.1); TRPV3 (inhibitor; biochemical pActivity 6.4)
PrP106-126: FPR2 (agonist; biochemical pActivity 4.6)
Quin C1: FPR2 (agonist; biochemical pActivity 5.72)
LL-37: FPR2 (agonist; biochemical pActivity 6.0); P2RX7 (allosteric modulator)
CRAMP: FPR2 (agonist; biochemical pActivity 6.85)
TC-FPR 43: FPR2 (agonist; biochemical pActivity 7.4; cellular pActivity 7.19); FPR1 (agonist; biochemical pActivity 7.19; cellular pActivity 7.29)
SHAAGtide: FPR2 (agonist; biochemical pActivity 7.72)
humanin: FPR2 (agonist; biochemical pActivity 8.46); FPR3 (agonist; biochemical pActivity 8.95); CMKLR2 (cellular pActivity 7.21)
ACT-389949: FPR2 (agonist; biochemical pActivity 8.52)
MMK-1: FPR2 (agonist; biochemical pActivity 8.7)
PD096271: FPR2 (agonist; cellular pActivity 8.29)
quin-C7: FPR2 (antagonist; biochemical pActivity 5.18)
PMID23788657C1754-31: FPR2 (antagonist; biochemical pActivity 7.09; cellular pActivity 7.1)
PD212487: FPR2 (biochemical pActivity 4.39)
AGN-411: FPR2 (biochemical pActivity 6.11; cellular pActivity 9.06)
PBP10 (TFA): FPR2 (biochemical pActivity 7.22)
PD190421: FPR2 (biochemical pActivity 7.28); SCN9A (biochemical pActivity 6.74; cellular pActivity 7.28)
OICR11029: FPR2 (biochemical pActivity 8.0); BCL6 (inhibitor; biochemical pActivity 8.0; cellular pActivity 6.55)
PD069830: FPR2 (biochemical pActivity 8.92)
PF-07038124: FPR2 (biochemical pActivity 9.3); PDE4B (inhibitor; biochemical pActivity 9.3)
PD242715: FPR2 (cellular pActivity 5.31)
N1-(Phenazon-4-yl)-N2-p-tolylharnstoff: FPR2 (cellular pActivity 5.9)
PD243314: FPR2 (cellular pActivity 6.44); FPR1 (cellular pActivity 7.82)
PD243216: FPR2 (cellular pActivity 6.51); FPR1 (cellular pActivity 8.31)
PD243255: FPR2 (cellular pActivity 6.66); FPR1 (cellular pActivity 9.24)
PD234201: FPR2 (cellular pActivity 7.3)
PD128773: FPR2 (cellular pActivity 7.47)
Lipoxin B4: FPR2 (cellular pActivity 8.77); FPR1 (cellular pActivity 8.82)
Hp(2-20): FPR3 (agonist; biochemical pActivity 5.0); FPR2 (agonist; cellular pActivity 6.52)
IGS-1.76: FRQ2 (biochemical pActivity 5.95); CSNK1D (biochemical pActivity 5.6); NCS1 (biochemical pActivity 5.9)
PD193123: FSAA (covalent); ADC (inhibitor; covalent)
Hydroxyacetone: FSAA (substrate; covalent)
PD121184: FSCN1 (biochemical pActivity 5.7)
